MP_SITUS_INVERSUS
Mus musculus, MSigDB 2026.2.Mm, Mammalian Phenotype Ontology

lateral transposition or mirroring of the viscera of the thorax and abdomen, sometimes incomplete, with all organs maintaining the normal relative position with respect to each other

Exact source: MP:0002766

Members (59):
Anks6 Ap1b1 Arl2bp Atmin Bicc1 Cc2d2a Ccdc39 Ccdc40 Cers1 Cfap45 Cfap53 Cfc1 Ciroz Cited2 Clxn Dand5 Daw1 Dctn5 Dll1 Dnaaf2 Dnaaf3 Dnaaf4 Dnaaf5 Dnah11 Dnah5
Dnai1 Dnai2 Dpcd Drc1 Enkur Foxh1 Foxj1 Gas8 H13 Ift122 Invs Kif3a Lefty1 Lrrc56 Mbd4 Megf8 Mgat1 Mgrn1 Mks1 Mosmo Nek8 Nme7 Odad2 Odad3 Pierce1
Pitx2 Pkd1l1 Pkd2 Pskh1 Rfx3 Tgif1 Tmem67 Zic3 Zmynd10
